# bladder disease

Organism: Homo sapiens
Source: Harmonizome dataset DISEASES Text-mining Gene-Disease Association Evidence Scores
Set type: disease
Association: gene-disease associations from automated text-mining of biomedical literature
Measurement: association by text-mining

A urinary system disease that is located_in the bladder. (Human Disease Ontology, DOID_365)

Genes (435):
NME1-NME2, NGF, NME2, TAC1, P2RX3, CASK, TRPV1, P2RX2, TSPO, CKAP4, UPK3A, HBEGF, FZD8, UPK2, STING1, TACR1, UPK1A, MEOX2, PPIG, NPS, P2RX1, SERPINA2, FOS, TRPM8, ZDHHC2,
CYCS, KRT20, SPRR2G, KNG1, PTGS2, CALCA, GAL, IL6, TRPA1, CRH, KLK3, EQTN, PTPRCAP, ADCYAP1, TRPV3, LRIG2, NPHS1, HRH1, CHRM3, TRPV4, HPSE2, KLHL24, TACR2, BDNF, CMA1,
CD34, GJC1, EGFL6, TJP1, IL1B, TNF, RDH11, P3H4, LAMTOR3, TP53, SLC18A3, RNASE3, SYNRG, BNC1, MSRB2, HLA-DQB2, NCAM2, GBP5, MIF, TOP1, CD79A, TES, AVP, PDE5A, KRT37,
FKBP1C, TLR4, CRP, XPOT, MUC1, KRT7, UBD, REG3A, SLC25A19, MSRB3, POLR3G, BCR, RPL10, OCLN, PTGER1, TRPV2, PIP5K1C, UMOD, NLRC4, GJA1, ALB, AASDHPPT, PIDD1, LRP4, OXR1,
PTGFR, MT1B, IL11, NOS3, SIRPA, PTGER4, ZNF135, CNR2, CDH1, HAVCR2, IFI30, NTF3, NTF4, SMARCC2, GAP43, KCNMA1, MYSM1, FOSB, NPY, PTGS1, PNOC, ANO2, ALDH3A1, FGF7, NGFR,
UPK1B, CGN, CDX2, HTR7, SOD2, TGFB1, HSF4, MN1, ALG10, GBP2, MARCKSL1, GSPT1, PDIA3, CYS1, PSIP1, TYMP, PENK, HRH2, SPAG11A, VIPR1, CXCL8, ASIC1, MPO, FBXL20, GSTM5,
BDKRB1, NOS2, SERPINB4, ZNF77, PURA, SPAG11B, CRHR2, SV2A, LCN2, STK24, GSTA1, SLC39A8, TAGLN, CLTB, WTIP, TICAM2, CATSPER1, CIAPIN1, KLK4, OR5K1, CAMP, MT1F, SNAP23, CD4, ADRB2,
SIVA1, ZNF224, VPS72, CXCR1, HLA-A, P2RY11, PPAN-P2RY11, IFI44L, PAX1, GPX5, MKNK1, COL6A1, GSTA3, ADRB3, GPX4, GSTA2, GSTA4, GZMK, IL17RB, CCDC34, CST3, GPX1, LAMP1, ICAM1, MT1X,
MT1E, PLA2G6, HSF2, CXCR3, ALDH1A1, IL1A, CCL2, FKBP1A, AKAP17A, PIN1, RRM2, ELP1, PDE4A, HLA-G, B2M, LAX1, MCRIP2, FN1, TNFAIP2, KITLG, ANK1, GIPC1, CCR2, FXYD5, NTRK1,
TMPRSS13, TNFSF14, TRPM3, A1BG, KLRG1, MEMO1, EFEMP2, CAT, ADCY2, ENTPD2, NFKB1, KDM6B, CALB1, NOS1, CHGA, TRPC4, PDE7A, VIP, OSGEP, AFM, JUN, PER2, TAC3, HLA-C, MT1A,
UCN3, HBP1, EIF4G2, GBP1, OPRL1, MT1G, CD6, EOMES, NXN, BCKDHA, PLA2G2D, ADRA1D, GSAP, HMGA2, F3, DECR1, COIL, SNAP25, LGALS7B, ORM1, CXCL1, CNR1, UCN, F2RL1, ITGA1,
CD68, STK26, PDYN, PSMB4, MUC2, FSCN1, ACP3, PRIMA1, SYP, CXCL9, UST, MUC5B, SLC6A1, ATP12A, ATP4A, MUC6, AMACR, PGRMC1, GABBR1, NCR3, DLK1, PCNA, ATP7A, GRHL1, F7,
SH3BP5, RENBP, F8, BCHE, MMD, DCT, GATA3, CRHR1, SCN9A, ERAS, CLCN6, HRAS, MUC7, P2RX7, HTR1A, LGALS3, STIL, CXCL11, LCK, NMB, PGR, ASPSCR1, CXCL10, TACR3, CD59,
AFP, IGHMBP2, FBL, NEUROD1, S100A11, FCER1A, CS, NOL3, OR6B2, CALM3, MPZ, FBLL1, CALM2, ASNS, CALM1, FGFR3, IGF2R, KLHL27, LPP, FGF2, GBE1, LTA, SLC1A5, KDR, SIK1,
GAD2, IFNA21, TTR, IFNA17, NT5C, KLK1, TNFRSF14, CRAT, ALK, KRT19, OGG1, P2RY2, ACHE, BCAN, CNTF, AKR1C2, SUFU, HM13, HVCN1, ATM, EGR3, CDKN2A, EYA1, SDC1, PARK7,
ITIH4, KCNA4, VASP, ADO, IRF6, CYSLTR1, HLA-B, DCN, HRH4, TRH, IRGM, GAST, PTHLH, HLA-E, PTGIR, NKX2-5, NCAM1, PLP1, LGALS4, ENO2, CNN1, TIMP3, ELN, ADA, ESR1,
FGR, FGF10, CSN3, WDFY2, EIF2AK3, PNPLA2, LHCGR, NSF, OR10R2, THBD, PER1, NOVA2, TFF2, KCNJ10, BCL2, NRP2, GPANK1, CALD1, IL13, CYP2C8, BAX, HTRA1, LGALS7, NTS, NLE1,
IGFBP3, MIXL1, SIM2, CARD9, MYH11, HMBS, HSPG2, HBA1, G6PC1, KCNJ2
